MP_ABNORMAL_DISCRIMINATION_LEARNING
Mus musculus, MSigDB 2026.2.Mm, Mammalian Phenotype Ontology

anomaly in the ability to exhibit a differential response to different stimuli that is achieved by the reinforcement of the desired response for each particular stimulus

Exact source: MP:0002802

Members (29):
- Akt3 (Akt serine/threonine kinase 3)
- Arhgap32 (Rho GTPase activating protein 32)
- Cacna1b (calcium channel, voltage-dependent, N type, alpha 1B subunit)
- Cacnb3 (calcium channel, voltage-dependent, beta 3 subunit)
- Camkk2 (calcium/calmodulin-dependent protein kinase kinase 2, beta)
- Dlg4 (discs large MAGUK scaffold protein 4)
- Grid2 (glutamate receptor, ionotropic, delta 2)
- Grm5 (glutamate receptor, metabotropic 5)
- Hprt1 (hypoxanthine phosphoribosyltransferase 1)
- Itpr3 (inositol 1,4,5-triphosphate receptor 3)
- Kcnab1 (potassium voltage-gated channel, shaker-related subfamily, beta member 1)
- Man2b1 (mannosidase 2, alpha B1)
- Neurl1a (neuralized E3 ubiquitin protein ligase 1A)
- Nf1 (neurofibromin 1)
- Nptx2 (neuronal pentraxin 2)
- Nrep (neuronal regeneration related protein)
- Oxt (oxytocin)
- Pah (phenylalanine hydroxylase)
- Rasgrf1 (RAS protein-specific guanine nucleotide-releasing factor 1)
- Scn1a (sodium channel, voltage-gated, type I, alpha)
- Shank3 (SH3 and multiple ankyrin repeat domains 3)
- Spred1 (sprouty protein with EVH-1 domain 1, related sequence)
- Syn1 (synapsin I)
- Syn3 (synapsin III)
- Syngap1 (synaptic Ras GTPase activating protein 1 homolog (rat))
- Syt4 (synaptotagmin IV)
- Tbr1 (T-box brain transcription factor 1)
- Tnik (TRAF2 and NCK interacting kinase)
- Ubr1 (ubiquitin protein ligase E3 component n-recognin 1)
